Organism: Sus scrofa
Source: Gene Ontology annotations
Aspect: cellular component
Evidence codes: IEA electronic annotation

Genes annotated directly: part of, IEA (8):
- BIN1 (bridging integrator 1)
- DDX20 (DEAD-box helicase 20)
- E2F6 (E2F transcription factor 6)
- ETV3 (ETS variant transcription factor 3)
- FOXO3 (forkhead box O3)
- LIN54 (lin-54 DREAM MuvB core complex component)
- MYC (MYC proto-oncogene, bHLH transcription factor)
- TFDP1 (transcription factor Dp-1)

Further genes annotated to more specific terms (6):
- DR1 (down-regulator of transcription 1)
- LIN52 (lin-52 DREAM MuvB core complex component)
- MNT (MAX network transcriptional repressor)
- CTNNBIP1 (catenin beta interacting protein 1)
- CTNNB1 (catenin beta 1)
- MXD1 (MAX dimerization protein 1)

GO term: RNA polymerase II transcription repressor complex
A protein complex, located in the nucleus, that possesses activity that prevents or downregulates transcription from a RNA polymerase II promoter.
Identifier: GO:0090571
Parent terms: is a transcription repressor complex; is a nuclear protein-containing complex
Child terms with annotated genes: negative cofactor 2 complex (1); DRM complex (1); Mad-Max complex (2); beta-catenin-ICAT complex (2)
